Organism: Mus musculus
Source: MSigDB 2026.2.Mm, GO biological process

Members (14):
Chp1 Cnksr3 Dnm2 Fgf12 Fgf13 Fxyd2 Gper1 Kcnq1 Kif5b Scn1b Tesc Tmem168 Wnk2 Wnk3

Gene list: GOBP_REGULATION_OF_SODIUM_ION_TRANSMEMBRANE_TRANSPORTER_ACTIVITY
regulation of sodium ion transmembrane transporter activity
Exact source: GO:2000649
